Organism: Danio rerio
Source: ZFIN single-gene phenotypes, by affected structure or process
Aspect: zebrafish anatomy

Genes whose perturbation gives this phenotype (7):
- med12 (mediator complex subunit 12): (increased amount) med12<s432/s432>; s854Tg ZDB-PUB-080414-12; (increased amount) med12<s435/s435>; s854Tg ZDB-PUB-080414-12
- dhps (deoxyhypusine synthase): (type B pancreatic cell differentiation disrupted) nl1Tg + MO1-dhps ZDB-PUB-150825-54
- ppp1r12a (protein phosphatase 1, regulatory subunit 12A): (decreased distribution) ppp1r12a<sq181/sq181>; jh1Tg ZDB-PUB-191111-10; (cell population proliferation decreased occurrence) ppp1r12a<sq181/sq181>; jh1Tg ZDB-PUB-191111-10; (decreased distribution) ppp1r12a<sq181/sq181> ZDB-PUB-191111-10; 2 more
- bmp2a (bone morphogenetic protein 2a): (aplastic) WT + MO3-bmp2a ZDB-PUB-120111-19; (hypoplastic) WT + MO3-bmp2a ZDB-PUB-120111-19
- hhex (hematopoietically expressed homeobox): (absent) hhex<s721/s721> ZDB-PUB-191108-32; (decreased amount) hhex<s721/s721> ZDB-PUB-191108-32
- lnx2a (ligand of numb-protein X 2a): (decreased distribution) AB + MO1-lnx2a ZDB-PUB-150924-11; (decreased distribution) jh1Tg + MO1-lnx2a ZDB-PUB-150924-11; (cell population proliferation decreased process quality) jh1Tg + MO1-lnx2a ZDB-PUB-150924-11
- ptf1a (pancreas associated transcription factor 1a): (decreased size) ptf1a<s922/s922>; s854Tg ZDB-PUB-081007-1

Phenotype: anterior pancreatic bud
Pancreatic bud that develops from a ridge on the ventral side of the intestinal bulb primordium.
Identifier: ZFA:0001369
Synonyms: exocrine anlage; rostral anlage; ventral anterior bud; ventral pancreatic anlage
Parent terms: is a pancreatic bud
